Organism: Rattus norvegicus
Source: Gene Ontology annotations
Aspect: molecular function
Evidence codes: IBA biological aspect of ancestor; IDA direct assay; IEA electronic annotation; IMP mutant phenotype; ISO sequence orthology; ISS sequence or structural similarity

Genes annotated directly (7):
- Echdc3: enables, IMP PMID:11009615
- Echdc2: enables, IBA; IEA
- Ehhadh: enables, IDA PMID:12106015; IEA; ISO
- Auh: enables, IBA; IEA; ISO
- Echs1: enables, IMP PMID:12379132; IDA PMID:7993901; IEA; ISO
- Hadha (hydroxyacyl-CoA dehydrogenase trifunctional multienzyme complex subunit alpha): enables, IDA PMID:1730633; IMP PMID:8253773; IEA; ISS; 2 more
- Hsd17b4 (hydroxysteroid (17-beta) dehydrogenase 4): enables, ISS; ISO

Further genes annotated to more specific terms (6):
Rpp14, Hacd4, Hacd1, Cdyl, Hacd3, Hacd2

GO term: enoyl-CoA hydratase activity
Catalysis of the reaction: a 3-hydroxy-fatty acyl-CoA = a enoyl-CoA + H2O. This reaction usually occurs in the reverse direction, leading to the reduction of the double bound of enoyl-CoA in position 2 or 3. Specific reactions catalyzed include: a 4-saturated-(3S)-3-hydroxyacyl-CoA = a (3E)-enoyl-CoA + H2O and a (3S)-3-hydroxyacyl-CoA = a (2E)-enoyl-CoA + H2O.
Identifier: GO:0004300
Synonyms: 3-hydroxy-fatty acyl-CoA dehydratase; 3-hydroxyacyl-CoA dehydratase; short-chain enoyl-CoA hydratase activity
Parent terms: is a hydro-lyase activity
Child terms with annotated genes: 3-hydroxyacyl-CoA dehydratase activity (10); 3-hydroxypropionyl-CoA dehydratase activity (1)
